Organism: Caenorhabditis elegans
Source: WormEnrichr library GO Molecular Function 2018
Set type: genes annotated to a Gene Ontology molecular function

Genes (39):
fbf-2, cdl-1, scbp-2, gla-3, Y116A8C.20, sup-26, moe-3, C35D6.4, daz-1, cpb-3, pab-2, pos-1, cpb-1, mex-5, puf-3, puf-8, F39B2.3, ccch-1, gld-1, tdp-1, ccch-2, mex-1, pie-1, dct-13, ccch-5,
pab-1, Y116A8C.19, puf-9, puf-6, mex-6, oma-2, fog-1, Y60A9.3, cpb-2, lin-28, F38C2.7, fbf-1, exc-7, oma-1

Gene list: mRNA 3'-UTR binding (GO:0003730)
